Organism: Homo sapiens
Source: miEAA, NPInter precursor

microRNAs (4):
- hsa-mir-196a-2
- hsa-mir-98
- hsa-mir-29c
- hsa-mir-411

microRNA set: RBM26-AS1
